# unfolded protein holdase activity

Organism: Aspergillus nidulans FGSC A4
Source: Gene Ontology annotations
Aspect: molecular function
Evidence codes: IBA biological aspect of ancestor; IEA electronic annotation

A protein carrier activity that binds to a protein in an unfolded state and escorts it to an acceptor molecule or to a specific location. The unfolded protein carrier prevents aggregation of the target protein while its being delivers to its final destination.

Genes annotated directly (4):
- tim10: enables, IBA; IEA
- ANIA_07205 (ribosome biosynthesis protein RRB1): enables, IEA
- tim13 (protein translocase subunit TIM13): enables, IEA
- tim9 (protein transporter tim9): enables, IBA

Identifier: GO:0140309
Synonyms: holdase; holdase-carrier chaperone; unfolded protein carrier activity
Parent terms: is a protein carrier activity
